# USF1 (upstream transcription factor 1) (part 2 of 2)

Organism: Homo sapiens
Source: RegNetwork

Targets, continued:
NAGLU, TOX2, THAP4, MARCHF8, EMC9, NPY1R, RER1, DHX34, MIR4470, MAPK1, AP3D1, KHNYN, ANKRD6, NOC2L, RAB7A, ARL16, GTF2I, DNAJB12, BEX1, MTCL3, OSGEP, ZAP70, BROX, GRPEL1, RPL22,
HMGCL, SRRD, RPUSD4, DYRK1A, LOC283214, PRICKLE3, OLFM2, RMP64, GABRE, LINC01278, SRRM1, TPCN1, MVP, TNXA, SLC29A1, POLE3, SMC3, UQCRC2, TRMO, CDH11, CLEC18A, POP7, MAN1B1-DT, RAB5A, MOK,
BCKDK, HERPUD1, C4B, TP53, AVPI1, LOC643406, WDR6, IPMK, LINC01118, TMEM237, KEAP1, CSF2, HBM, MRPL15, MIR5088, TMEM131, PRKD2, NT5DC3, NR6A1, NUMBL, SSR1, BPTF, ADCK5, MIER2, FBXL2,
ZNF677, FOXRED2, TLE4, HMOX2, MIR345, DHPS, TMUB1, SART3, FCRL2, SLC30A3, TBC1D5, MID1IP1, ERCC6, CSAG1, AK4, GET4, ZHX2, BPIFB2, EXOC1, SEPTIN11, KATNB1, PGP, ABHD8, TXNDC11, RAB11FIP2,
PCDH12, NOC3L, RNASEH1-DT, NANP, INSYN1, LUC7L3, SELENOI, POLR1G, WBP2NL, SLC23A2, ARHGAP4, SREBF1, USHBP1, GGT5, ADRA2B, GAS5, ZNF318, MPP3, DECR2, CIART, COL6A2, XAB2, SNORD49B, FNDC8, DLK2,
LINC00934, SNX1, GNPDA1, DUSP7, SLC26A1, RMND5A, FZD2, DPP7, GMPPB, NXN, MIR632, NCAPH, DHRS12, RTN2, DNAAF11, B3GNT2, NDUFC1, DROSHA, TMEM132E-DT, MIR142, ART1, CHLSN, PGRMC2, TEN1-CDK3, ELAVL4,
NFX1, GSE1, EPB41L4B, LRRC3-DT, SNORA74A, ITIH2, ZBTB40, NFIC, TIMM10, FAM138D, HSPA4, CSTB, CLN3, GSTO2, ZFYVE28, CTPS1, CHSY1, TMED3, MIR4664, ACTMAP, ACTR5, MIR4522, EBLN3P, EPB41L2, KIFC3,
MIR3917, RPL13A, PRKAR1A, TMEM169, GPN3, POLR2D, HSDL1, SETD6, CTSB, DUSP4, TMEFF2, NMRAL1, TRIP10, MSC-AS1, TAF6L, SLC27A1, HSD3B7, ZCCHC13, PARP3, CES2, SNHG29, STC2, MACROD1, CLCN5, PRAM1,
KCTD6, STK25, SERPINB13, CTSZ, MXD4, KIFC2, GAGE2C, IL34, PRRC2C, PLAGL1, PPP1R7, OLFML2A, CDKN2C, ZFYVE26, TTC41P, CITED1, TSR3, GZF1, TOPORS, KCNN1, DDX54, BCAS1, SLC16A11, PER1, PIP5K1A,
HMGA1, E2F3, HDAC6, LONRF3, MEX3C, RAI14, ZAR1L, DGCR6, STEAP3, MIR202, ILK, EN1, TREX1, ENO1-AS1, ZBTB1, FANCA, SNORD50B, RNF5P1, WNT10A, ATPAF2, SLC26A11, MARS1, SKIC3, LOC440040, DEPDC1,
DCAF4, EIF4H, CACNA1C, IFNG, NUTM2A-AS1, FGA, RALGDS, AP1S2, NOTCH3, OSGIN1, CNIH3, C2orf76, COQ4, AGAP3, RRAGD, ARAP1, ACTN2, ATXN1L, SELPLG, SLC33A1, TBX1, CEP95, THOP1, RASSF3, MIR4320,
DHX37, HSPBAP1, SNORD44, TRPM7, CHN2, PTGES2-DT, SEC23IP, RRN3P3, DOK1, ARL15, MIR106A, ITGA7, ITPA, POSTN, ZBTB35, RAD23A, ULK3, NFIX, ATXN3, ADISSP, ZNF57, AMPD3, ZDHHC16, HSD11B2, LOC100286922,
LOC154449, GH2, SERF2, LOC100128593, CACNB1, PER3, RNF114, HHAT, USP3, TRIB1, ST3GAL6-AS1, MED31, DMRT2, MPC1, SMPDL3B, CTIF, RPL19, EOGT, WNT7B, SPATA21, SNORA55, CCDC124, SUMO3, GTF2H2, TMEM68,
DAZL, SPRING1, ZFP36L2, CLDN4, UBA52, STRBP, CDV3, DNAJC12, SLC12A9, AKR1C1, SIAH2, MSL2, KIAA0040, CAD, ZNF557, SAMD12, IL4I1, KIF26B, HERC1, HCST, FLJ42351, SNTG2, DPP4, SLC25A15, NFATC3,
FLJ16779, SULF2, MIR483, ARFGEF2, RAMP2, HNRNPH3, PPP2R3C, KIAA0586, ADSL, RIC1, MORC2, LRPPRC, SNORA62, MTPAP, LINC00857, MTR, UBE2V1, MIR4316, WDR89, SATB2, TIPE1, ADK, ZFAT, GTPBP1, CAPRIN2,
SAE1, RPS28, B4GALT2, TEKT4P2, CLCN4, LYL1, CD248, MIR1292, ARPC5, QSOX1, H2AZ1, RPN1, SLC35B2, PLTP, SELENOS, ST7-OT4, HSD17B7P2, NID1, XRCC3, ELP3, NAA38, TMEM192, IRS1, GSPT1, MDN1,
COA7, SCRN1, CRISPLD1, XRCC6, PHC3, NEMP2, CBLN1, DDX18, ZNF552, PANK4, BCAR3, COPZ1, RIF1, NAPSA, CD320, KRTAP5-7, PC, SEMA4B, POLR2I, SNORD56, CTRL, TPSG1, BPIFB6, MIR19B2, ENC1,
YBX1, DHDDS, CUL4A, CCDC126, FPGS, EIF3F, BOK-AS1, KANSL1, INTS6, HEATR1, PHF20L1, BMP2K, TBKBP1, CIAO2B, MIR484, IGFBP6, NAA40, FDX2, MRPL58, HNRNPF, RIMOC1, LOC541473, YBX2, SEC14L1, PRPF19,
BHLHA15, GPC2, WNT9A, PIM3, MIR4253, MCM3AP-AS1, WASHC2C, IRGM, APOC3, TOP1, PLD6, KLRG2, PRELID1, TEAD3, NTHL1, WWC2, FXYD4, GGT1, ASIP, EEF2K, SCN2B, G6PC3, DPY19L2P2, BORCS8, SOX8,
ATF7IP, HERC5, C19orf48P, MIR663A, SMCO1, DDT, DMRT1, RIDA, WDR26, ATF6B, COL18A1-AS1, APEH, SOCS2-AS1, GLMP, WDR77, BCO1, APOC2, SNRPA, SLCO4A1, EFTUD2, HOGA1, BRWD1, DLG1, CORO1B, KANSL1-AS1,
KRI1, SNORD88C, SQSTM1, GATB, USP6NL, ZBTB25, ARL8A, CHST13, LOX, FAM90A2P, POC1A, GMPS, MIR5189, RMRP, SLC39A8, NFKBIE, PCID2, MYD88, GRK2, HOXD10, FAM86B1, GRM5, NANOS1, IPO5, TMEM185B,
KLK14, RAD51D, RAPSN, HTATIP2, JPT1, WDSUB1, EN2, RETREG2, PHF20, CCDC110, NEURL1, STX6, HPCAL1, E2F6, CCDC57, UBE2Q2, PAX5, TUBA3E, LINC00184, EIF4E, NXT1, MS4A15, VWDE, EEF1B2, GAGE1,
SNAI1, B4GALNT2, CLPSL1, AGTPBP1, CENPM, RFESD, SLC25A33, HNF1A, MED13, ID4, GSC, CXCL16, PRKAR2B, PEX14, CUX1, CNTN2, PTX4, SLC25A25, DIP2B, UBL4A, SIGLEC5, PSMC2, MSTO1, EXD3, MIR4653,
RAD9A, FKBP9, SPIN2A, SNORD104, KIAA2013, ITGAL, TPTE, ADIRF, NME1-NME2, FSCN2, RC3H2, OGDH, SIX2, MIR4669, USP46, PKNOX1, ATF7IP2, SUPT16H, EEF1E1, LRRC56, RSPRY1, GAL3ST2, CD19, MEX3A, PISD,
SLC16A6, PMVK, CACUL1, TLL1, HOXB3, POLR3C, RHCG, IL16, THAP7-AS1, SP3, SLC35C1, OSBP, LINC01126, VSIG2, CASP14, MVK, FMO3, HDLBP, IRF5, S100A6, SLC38A7, AGPAT3, SCPEP1, DNASE2, TUG1,
PFDN6, BEX3, SELENON, HNRNPA3, MCRIP2, PECR, ZNF324, TCF12, G6PC2, PFDN2, CCDC34, ACOX1, DOHH, SSX1, LINS1, ACAA1, LRRC34, ATP7A, SLC35A5, ANAPC5, GPR132, MEX3D, ANKRD27, PTDSS1, SNORA3A,
KLHL30, CCDC136, SLC30A2, HEPACAM, RYBP, APOA2, FHIT, KLHDC3, F11-AS1, SNORD76, ANO9, ADGRL1, VAPA, P2RX7, SERPINB3, OGN, SUPV3L1, MCCC2, IRS4, GNL3L, MEF2D, MGAT4EP, TBK1, TCEAL4, GRPEL2,
PRAF2, TIGD2, QSOX2, IQCH-AS1, TADA1, PRR7, ARHGAP22, BOP1, ZNF800, EIF3J, PPP1R3C, NXF3, TENT4A, SYT13, MAGEA2, WNT3A, RRP15, TPP2, CEACAM1, SMIM12, TXNL1, DNALI1, PDIA4, EZH1, UTP18,
SLC9A2, REEP2, TCIRG1, TAFA4, LIME1, NPAS2, LOC440434, AGPAT5, RHEBL1, CCND3, MIR939, EFCAB12, SRRM4, TMA7, PARVB, CRYAA, MEOX1, MEGF8, ATIC, ADCK1, GPSM2, ORAI1, NACC1, KIF21B, NLE1,
CNNM1, GPR18, PNISR, ANP32B, ISM2, DDAH1, ITPK1-AS1, MRPL23-AS1, NR2F2, GPR108, RANGRF, PRDX3, DENND5B, ARL2-SNX15, BRD2, CDC16, PEX3, CREB5, SMIM45, KAZN, AK2, ZNF626, TNFRSF17, SYT14, ATP6V1A,
APBB3, ZNF767P, WASH3P, GNB2, HINFP, MAP1S, SEPTIN3, ZNHIT6, ZNF507, DIMT1, BRI3BP, TCP10L, KNOP1, JAML, ZPBP2, DENND2D, ISYNA1, KLF11, WDR4, RNF103-CHMP3, MEA1, SEC24A, VPS26A, LAMTOR1, DHX58,
SEMA6D, DIRC3, USP13, ZFX-AS1, SNIP1, DCTN4, LNX2, VAC14, RPSAP9, ATP2A2, CGB3, UTP20, GIGYF2, IMP4, PPAT, GGA1, PHYKPL, ATP5MC1, CASTOR1, NIPAL3, MORC1, TMEM258, FNIP2, FLCN, AMPD2,
KRT13, FOXO3, NR1D1, RNFT2, CCDC47, LSR, SIRT1, MARF1, UTP23, STIP1, ZRANB2, C1orf122, SKP1, WWC2-AS2, RBM18, ZNF771, XKR8, DGKQ, NAALADL1, TASOR2, OVOL1, GAGE2D, MTA2, IP6K1, PCGF2,
DIAPH2, PIGW, COMTD1, NDUFS7, DUSP1, ZNF331, SNORD33, HPD, HAGHL, IAH1, HLX, VPS33A, GPR176, GFRA1, MIR595, MIR497HG, ALOX15, CLEC18C, ZNF566, PLA2G4A, C4A, PDK1, BACE1, MINK1, ERP29,
FAABTP, LIPJ, WSB1, ZNF292, B3GALT2, CD1C, ENO1, RHOBTB3, TBX21, PCCB, RTF1, MRPL43, RCCD1, TSLIG1, MINDY2, AQP6, SH3BP5, ACOT7, PPIF, LIPE, FAM131C, MITD1, ZBTB11, RPS15, VKORC1L1,
TOGARAM1, MAN1B1, LOC728752, ARL2, TSPEAR-AS2, C5orf47, ZNF114, KLHL28, EFNA1, PTCH1, UBXN10, PPM1A, BEND3, MYL12A, CHRM1, ACAP2, CCDC169-SOHLH2, NHLRC1, NSD1, EFL1, PRORP, LPXN, MAP4K1, RAB4A, CLPSL2,
EVL, CDH15, MEPCE, ADAT2, SOCS5, AKAP10, RASAL3, CYP1A1, SFXN4, GLI1, MIR429, GRHL3, METTL23, KCP, IRF3, DTYMK, HRC, NKX2-3, DKFZP434A062, MIR4739, RIMKLB, MAN2A2, ABHD17B, FGGY, CCND2,
ASB6, SCN9A, ASB2, RARA, EIF4A3, SNHG8, RNF227, RASA4, PIP4P1, POLR3E, HAGH, OR1A1, EIF2B3, RNLS, MIR9-1HG, SNORA41, HSF2BP, NABP1, BCL11B, TDRD5, ISLR, POLI, HSPB3, CAST, VSTM2L,
KNG1, HSP90B1, CNPPD1, ANKRD28, LOC100506585, SLC60A2, IVNS1ABP, NLGN1, MOCOS, ZNF417, TMEM268, IKZF3, ZNG1E, IGFL3, HELT, CORO1A, DIRAS1, LOC283922, OSBP2, PHC2, UBE4B, HOXA-AS3, CROCC, NEU4, RNF145,
DSCAM, USP31, ASPNAT, CEP162, BRCA1, NTSR2, MAP4K2, AFF4, SOCS2, NINL, PRPF6, MRPL45, C4BPA, ARL3, TAC1, PODXL, NECAB2, KLF16, POLR1D, ACADSB, WASH5P, MIR18B, TTC3, SMIM1, SLC12A7,
INF2, ALDH3B1, MMS19, RCL1, KIAA0930, NET1, SUV39H2, TUBGCP2, AATF, PRDM4, FKBP11, IFRD1, BTC, SNORD115-24, RSAD1, TCP11, FCAMR, NUDCD3, RNASEH1, C8orf58, KLF10, CKMT1B, ASL, MELTF, SCARA3,
ALPL, LINC00863, GAREM2, SAXO2, STUM, CORO7-PAM16, MAP2K4P1, TMEM80, MTDH, SLC25A51, CHGA, CST5, PUSL1, PLCB3, DAZAP1, RAB42, IQCE, NCBP1, LITAF, HCN3, COPE, CCDC6, H1-3, FFAR2, SNORD81,
AOX1, NDC1, HIRA, OR7E91P, UBASH3A, TMA16, CPED1, PTGS1, AKT1S1, APP, DNAAF10, LMTK3, STMN4, NUTM1, POLR1B, C2, IGF2BP1, WFIKKN2, NECAP2, CAMK2B, COPRS, AGAP11, ETS2, TNKS2, ANLN,
HADHB, SHD, SLC26A2, COL18A1, KAT6A, POLR3D, FAM86B2, STK4, GNS, SYPL2, MIDEAS, TRNT1, UTP11, MAPK12, URI1, TMEM273, PIP4K2C, CDCA4, H1-0, DESI1, MBTD1, NME2, SPRED3, RCHY1, TAF9,
SLC7A5P2, CD22, FOXM1, GSX2, PYCR2, DNLZ, LIN7B, RPL10, TTLL11, PRPF3, NFKBIB, WWP2, HMGN1, LINC00482, RAD51B, UTP14A, LOC388242, ARSG, PRUNE2, SNORA6, NR2E1, MMRN2, TCEANC, CMTM8, TCEAL3,
SEPSECS-DT, SEC11C, CHMP5, RNF5, CDIP1, DCAF13, HDHD5-AS1, RLIG1, HSPA8, EPHB6, COMMD9, MNT, XRN2, PDE2A, BMP6, FUT8, LINC01120, MIR4449, EI24, DLK1, HIF1A, HES4, LDHA, ZBED6, RIOX2,
SHMT1, WBP2, ENTPD6, FRAT2, SAMSN1, UTP25, MRGBP, CXCR4, SPHK1, SLC22A31, LCMT1, UBAP2L, NUS1, CTAGE6, FKBP6, SNORD80, GAGE12F, LEFTY2, GNAS, TMEM79, PIAS4, CHID1, TMEM265, RUSC1-AS1, ASB7,
PRKCG, CFLAR, MYL2, AZGP1, TDG, SDHAP2, RAB29, DNAAF2, IRX1, RSU1, PSMB10, TRIM11, LTO1, LINC-PINT, OLA1, SNORD79, MIR759, COPS7A, MIR4530, GPR65, SNN, RRP9, TSSK3, KRT86, AKNA,
LBX2, MAFF, UBE2V2, AQP5, STEEP1, CHRNA7, SLC25A10, CFL2, CD2, GGN, LOC100288570, ATP5F1A, NFKB1, SMNDC1, OTOR, WASHC4, ZC3H15, RHOD, LEF1, DGKH, DHX35, TMEM86A, MON1A, MRPL34, RHBDD3,
GHRL, YEATS2, PARL, FEZ2, SLC12A8, FCRLB, INO80, RELA, CD164, WARS1, UBXN6, ZCCHC7, RPL27A, ESRP2, PLA2G12A, DYRK1B, NRBF2, RASSF10, ARMH3, ABCG2, CNPY1, IPO13, SACK1H, GTF3C4, SCARNA2,
AGMAT, RXRB, CDADC1, PLOD1, CALCA, HDGFL2, HOTAIR, SLC22A4, ERCC8, NSUN2, CXADR, BATF2, H2BC26, CLUH, LINC01164, ADGRG1, ZFP91, RPSA, PRSS21, MAEL, NOTUM, ORM2, MVB12B, DCAF11, LOC100129027,
MICAL2, USP49, TDRD10, EXTL2, ESD, CSNK1E, SLC25A6, FCER2, MTM1, ENO3, AMN, PLEKHA6, SMG1P5, AKAP1, ORAI2, AGPAT1, GRIN2A, DDX3X, EIF4EBP3, SLC2A4, ALKBH8, MICU1, IMPA2, DYM, ADPGK-AS1,
WASH2P, ORC4, PAK1IP1, JOSD1, ZNRF2, VPS8, PTK2, ENKUR, DHRS2, TRMT6, ANKRD37, PILRA, LOC100288748, CREB3L1, ST8SIA2, SLC20A1, TAPBPL, HEY2, LINC00379, GPRC5C, INTU, TRAF3IP2, HADH, SMPDL3A, PEX10,
MYDGF, GRHPR, PAIP2, DUS3L, LIMS4, PPP1R37, FAM3C, MIR4531, STK4-DT, ZNF814, SNORA14B, LOC728743, MUS81, BRI3, KLF4, EEF1A1, D2HGDH, IFT38, ATOSB, TRIM25, TNXB, RGS7, FBF1, DNA2, ETV4,
SRD5A3, INO80C, BAG4, ZNF84, XXYLT1, ATG14, LINC00494, CCDC78, MIR3618, TM4SF5, PAQR5, SUZ12P1, NR1D2, CCNT2-AS1, COMMD8, LOC256880, MIS12, DCDC2, ARRDC4, PLLP, TNFRSF14-AS1, FOXP4, NMT2, AMDHD1, VLDLR-AS1,
MIR4479, BLVRB, PUS7, CHAF1A, UQCC2, IFI44L, MYBBP1A, PDPR, PUS3, TIMM8A, MMAB, NOL3, ADAMTS14, ATP5MF, PNMA3, CHEK2P2, BOLA2, BORCS6, MIR629, ATP6V1E1, BLOC1S3, SLC38A9, MIR636, SERPINB1, LDHB,
LASP1NB, STX10, SNORD19, DUSP14, SUCLG2, METAP1D, LIMS3-LOC440895, RPS23, PSAP, PASK, RUFY1, TRAPPC2L, KLHL35, LOC100506990, SPTBN4, CCNB1, SAFB2, SYT5, LIN28B, IFT43, MRPL37, FIRRE, CCDC174, TUBB4B, HOXC13,
GPR32, SEH1L, USP14, HOXC9, CD2BP2, MAGEA6, DNAJC8, MIR3196, SOX1, MYL11, ALDOA, FLAD1, FUNDC2, TSPOAP1-AS1, FOXA2, ST6GALNAC3, C10orf53, FAM174B, ARHGEF16, BHLHE41, SNORD110, NAPA, THBS1, GPSM1, MED13L,
FABP3, SDHD, TAF1, HPS4, ESF1, APOA5, NBEA, CIAO2A, ATOH8, DLEU7, THNSL1, USP39, ACSF3, RAB11FIP1, PSG5, PLBD2, TIMELESS, VGF, RAPGEF5, NDUFAF5, CMTR2, XRCC2, ATP6V0E2, SLC35D4, NME1,
DERL1, ID2, FDXR, ZBTB11-AS1, UBE3D, RGL1, SNAPC5, CDK5, RPUSD3, VWA2, PTEN, ACTG1, TNFRSF6B, DAW1, PNPO, H1-10-AS1, SYCE1, CTAGE15, UFSP1, YBX3, SLC43A3, HGS, ZFP91-CNTF, OSBPL1A, LINC02381,
NAT8, SLC20A2, RTN4, HGH1, MIR762, FBXO32, MIR4274, HNRNPH2, TTYH3, MIR615, SFT2D3, ELF3, THRAP3, COMT, HSPE1, LRFN2, CROCCP3, CBX5, NUP35, NEDD9, TBC1D13, CBX8, TWIST1, RCAN3AS, UNG,
CA14, CCDC38, UVSSA, H2AC4, RNF115, SLC25A36, PARTICL, IGF2R, ASAH2B, GREB1, GSDMA, SCRIB, ATP6V0D1, DOLK, SLC7A5, ATN1, BRCA2, KHDC4, C1QTNF1, NOP14, HRH3, TSC2, ABCF1, COLEC11, GRID1,
MCRIP1, MTHFD1L, IFI30, ADCY3, STK17B, RAMP3, GLB1L2, TEX12, LAP3, ANKRD12, PSG2, DNAI2, TAF4, HNRNPM, SARM1, POLR2J3, ROBO3, HSD11B1L, CECR3, CAMKK1, FAH, HAUS6, PACSIN3, LOC391322, SNORA80B,
PRTN3, FLVCR2, USP27X, AKAP4, TNFRSF8, RGS19, EZR, CA5A, LYAR, TIMM44, UBE2C, DUSP12, TCOF1, EIF5A2, ATP2C2, TRAF6, PICALM, MAX, CFAP251, BCL6, ECE1, CYP2U1, ST7, TRAPPC9, FCER1A,
SNORA21, ARMCX3, SEPHS2, SDR39U1, NOP58, ACHE, ZNF587, ALX4, DNAAF1, TIGD5, CRMP1, ALDH3A2, MXRA8, GFI1, TRIR, TP53RK, MARVELD2, ZPR1, FAM86C2P, COQ8A, ZNF805, LILRB1, LINC02872, CCZ1P-OR7E38P, ACTG1P20,
PCOTH, LCK, TRUB2, NWD2, ANKMY1, RHOF, TMEM33, GMNN, PSMA7, UNC5D, CLDN7, NDUFAF8, PABPC1, ZC3H8, CD37, QTRT2, PROM2, FAXDC2, SHPK, HDAC2, TMEM108, MLLT1, WDR17, DFFA, IPO7,
CYP19A1, SCLY, MTHFD2, NR0B2, GUF1, EFHD1, LMAN2L, URAHP, DUSP28, NRG2, ZNF718, NSD3, LINC03042, VMA22, ERI1, ACP6, PSG1, CIITA, MIR4256, PPFIBP1, SMARCD1, ZMYM6, FAM3A, PGAP6, PSME3,
C21orf91-OT1, PCDHGA11, PIGR, GGT6, KIDINS220, THAP5, BATF3, SYNJ2, CCNT1, KANSL1L, SGTA, FOXF1, TPM2, PAGE5, DDX21, NUDT3, TMEM102, KLHL26, CEP83-DT, SPART-AS1, KLHDC2, PUS7L, AMDHD2, HPS5, GADD45B,
KRT14, MAP2K3, ANGEL1, MSH4, TRIM55, LINC00200, SNORD65, SH3GL1, MXD3, KICS2, PPIA, CEP57, APOBEC3C, CIRBP-AS1, CORO1C, OBI1, JAG2, SPATC1L, SNORD74, SNORD34, UROD, HOXD3, PF4, IFI6, MRPS22,
MTHFD1, BLOC1S1-RDH5, RSPO2, SAP25, ADHFE1, CDSN, SIGLEC14, CDC37, SEZ6L2, PRPS1, DENND5B-AS1, TAF12, MTX3, TPP1, PCDH8, SLC25A17, ZNF280A, BST2, COMMD3, TMEM120B, WNK3, SP1, FAHD1, SERPINB7, FAAH,
EEF1E1-BLOC1S5, PSTPIP1, ROCK1P1, RASGRF2, SLC30A7, LIN54, FBXL5, SERPINB2, CYP3A7, MIR1181, RPRD1B, ANKRD30BL, SEMA6A, BAX, SLC2A8, OSBPL2, FOXH1, C21orf91, UTY, RMND1, C14orf180, SULT1A2, NPY5R, GAGE2E, CHIC2,
RPIA, CRISP2, TRMT61A, SLC39A1, ALDOC, LCORL, POLE4, LOC100507557, HNRNPAB, HMBS, LRIG3, NEU1, SFXN2, ESRRA, STX4, LAMP1, GID4, VPS16, PPRC1, DRC12, CFDP1, ZC3H4, LONP1, CARD8, TMEM120A,
MIR3191, DVL2, PDXDC1, NDUFS1, SAMD12-AS1, CCDC186, PDK2, ZNF628, ARMCX2, UBE2D3, HEXA, KHK, H1-10, LOC143666, PDP2, SYBU, SNORA50C, ANAPC1, NOP56, LUC7L2, ZDHHC8, CNNM2, ZBTB2, PAFAH1B3, ABCB8,
LYZ, HOXB7, INSIG1, ZNF175, SPATA20, RCC1, POGK, ALDH8A1, GATA2, CD8A, GARIN5A, ICAM4, DLX2, ZCCHC2, VTN, SOX18, DPY19L2, SLC35H1, MIR589, CLK2, CPLX3, FZD4, LOC100506023, FKBP1AP1, PUS1,
SDHAF1, MYH9, TMEM222, PTPRS, SLF2, ATAD2, CENPP, SMIM26, SLC30A1, SSR3, FKBP8, RASL11B, MLPH, SLC25A13, CEBPA, PRKCA, CEP120, C1orf216, LIG3, POMC, OSBPL5, ZNF496, EME1, FAF1, TMC5,
MIR1244-1, NOL6, TMEM14C, MBD6, RAB40C, SNORA36A, HELQ, TPRG1L, ABCA3, FAM86C1P, ADAMTS17, GALNT2, GTF2A1, MTSS2, ELL, MCM8, POM121L9P, LMNB1, SOAT2, PAX2, PLA2G6, RUNX2, AKR1B1, MFHAS1, KANK2,
FASTKD4, CYB561, CAMK1, HBG2, UBAC1, TRADD, IGFL1, SLC35F2, FANCC, UBAP2, STAT3, SNORD32A, YDJC, WDR62, CBARP, LOC100272217, TYMP, BID, DHRS4-AS1, CENPX, PLAC8, KAT14, CAHM, DCTN5, SH2B3,
KLF6, ESYT1, KDM4B, CLEC17A, SHC2, CDNF, UCKL1-AS1, JKAMP, SLC4A1, IARS1, MARCHF9, LMNA, DPH2, CISD1, CACNB4, PCSK6, FGF19, TCFL5, GAGE12I, FAM193B, GRK4, GOLGA5, GTF3C5, GNAL, MIR337,
RNF138, RGS14, RHBG, HOXA7, DPEP1, CLN6, METTL1, NKG7, TSNARE1, JADE2, SFR1, ADAMTS19, RSPH3, ARX, RNF24, EHD4, LINC00652, OSBPL8, PLXDC1, SLC66A2, KCNS1, RPUSD2, ATP2B1-AS1, DENND1C, CITED2,
TOM1, PDX1, MIR1469, ZCWPW1, ANKRD33B, TRIM10, LINC00265, GTF3C6, SLC25A23, STK36, SRSF6, IL1RN, PANK1, RIPOR3, THY1, SDHAP1, PSMB3, MTAP, IPO4, TMEM129, RBX1, HHLA1, CIBAR1, ALX3, PLPP4,
CIDEB, PRKCB, GCLC, IL17REL, SLC7A5P1, MIR1244-3, LINC00319, MPV17, CACNA1B, HAUS3, FGL1, UPB1, TRIP6, BNIP3L, MOCS1, PSME3IP1, TEX29, MEGF9, LMX1A, CSF1, GAGE12B, SMIM11, GLS2, CAMKK2, DDX59,
ACTB, ERLIN1, KCNK5, SPAG17, SAP130, PMS2, FEN1, JMY, FASTK, CDPF1, NKX6-3, ZIC1, VIM, GTF2IRD1, FAM117B, FAM13A, POLR3K, SERPINB5, NEIL2, C2CD4A, SSH3, CDK10, STT3B, REPIN1, TESK2,
HADHA, WDR36, HAS2-AS1, SLC9A3-OT1, VPS11, PROK2, TMEM89, CCDC86, IFNL3, TST, HDHD5, EEF1D, ALB, POGLUT1, CTSD, GNL2, STK16, ART5, ARHGEF10, LINC00665, PLAUR, ZNF202, RPL23, AGT, LINC01465,
TSC1, CCDC169, DENND4B, COMMD3-BMI1, CCDC107, HSPA9, SOHLH2, MNX1-AS1, TMEM132E, SERPINE1, CEACAM5, TMC6, E2F1, UBXN8, SNORD57, TBL1X, SNORA3B, SSBP4, OPTN, PTPN6, AP2M1, PI4K2B, TOMM20, SETMAR, GALT,
WDR43, SULT2A1, AP4M1, CAMTA1, QTRT1, SNORD66, TENT5B, ELAVL3, ADGRF4, RABEPK, SECISBP2, ADM, LINC00301, ZNF593, MEF2C, AJM1, HCG27, UTP4, IBA57, HOXA9, TEAD4, SMAD2, SNX5, PRR7-AS1, MIR9-2HG,
DNAJC16, RORC, ZFP42, DLG1-AS1, HSD17B7, CCDC61, U2SURP, CYB5R5, BMPR1A, MZB1, FCMR, FOXJ3, GNA13, SERBP1, LBH
